Organism: Mus musculus
Source: Alliance of Genome Resources disease annotations
Evidence codes: IEA electronic annotation

Associated genes (4):
- Btk (Bruton agammaglobulinemia tyrosine kinase): implicated via orthology, IEA based on Btk (Rno)
- Cfd (complement factor D): implicated via orthology, IEA based on Cfd (Rno)
- Fcgr2b (Fc receptor, IgG, low affinity IIb): implicated via orthology, IEA based on FCGR2A (Hsa)
- Fcgr3 (Fc receptor, IgG, low affinity III): implicated via orthology, IEA based on FCGR2A (Hsa)

Disease: arthus reaction
A hypersensitivity reaction type III disease that is characterized by local vasculitis, has symptom pain, edema, hemorrhage, or necrosis, and has material basis in deposition of antigen-antibody immune complexes in vascular or serosal walls.
Identifier: DOID:1556
Synonyms: arthus phenomenon; arthus type urticaria
Parent terms: is a hypersensitivity reaction type III disease
